Aonyx capensis: curated Gene Ontology annotations
Source: UniProt-GOA
Evidence codes: ISS sequence or structural similarity

mitochondrial inner membrane (cellular component, GO:0005743)
- MT-CYB (Cytochrome b): located in, ISS
